# nitrogen compound transport (GO:0071705)

Organism: Caenorhabditis elegans
Source: WormEnrichr library Coexpression Predicted GO Biological Process 2018
Set type: genes predicted for the term from their co-expression with genes already linked to it

Genes (193):
kcc-2 twnk-1 unc-14 gpa-7 egl-36 dop-3 unc-30 unc-18 pag-3 hrg-1 nlp-14 cho-1 saeg-1 mgl-3 egl-47 lin-11 tom-1 glr-1 twf-2 cpna-5 C55A6.7 tyra-3 F21D12.3 ceh-24 F10E7.9
ceh-17 snet-1 slo-2 tbc-16 F43C9.2 vha-20 lev-1 srb-19 unc-9 npr-27 flp-1 kvs-1 nca-2 egl-21 twk-46 acy-2 snf-11 acr-2 flp-18 dop-2 unc-3 ceh-31 gpcp-1 srh-25 ubc-17
gbb-2 amt-3 unc-104 F32H5.1 unc-79 daf-37 npr-1 unc-58 lgc-57 kin-1 unc-47 acr-12 rab-37 ptl-1 ZK616.1 nlp-7 egl-23 lgc-41 abts-3 lgc-56 kcnl-2 che-2 cdka-1 gar-1 dlk-1
trk-1 unc-25 glc-3 rbf-1 syd-1 lgc-38 snn-1 eat-4 lron-14 unc-13 ser-7 ida-1 lgc-58 B0198.3 sng-1 amt-2 mec-7 gnrr-4 gpa-14 mec-2 mec-9 irk-1 acr-19 unc-7 unc-10
clip-1 ins-18 sbt-1 ctsa-4.1 jun-1 snt-1 cpna-4 qui-1 aex-6 pdfr-1 dyn-1 npr-18 madd-4 twk-17 unc-36 aldo-1 cal-8 pde-1 acy-1 glr-5 tbx-2 dhs-21 cab-1 F57B9.1 gpa-17
cka-2 unc-2 tpa-1 vps-25 ser-2 cdkl-1 gar-2 flp-12 tag-180 calf-1 twk-35 ast-1 unc-17 ins-1 lim-4 ncx-4 snt-3 snt-4 F26E4.3 npr-3 pde-3 ric-19 bbs-8 jnk-1 cpx-1
twk-43 rab-3 lgc-4 lin-18 marc-5 slc-17.1 avr-14 cal-4 erd-2.1 mdl-1 sol-1 klu-1 sad-1 dop-5 ZK792.7 dop-1 unc-103 npr-16 kin-2 cmk-1 unc-43 flp-11 unc-41 unc-8 F54C9.7
unc-86 lgc-46 flp-22 mab-21 rgs-3 mec-1 aex-3 cha-1 nlp-1 flp-9 lgc-39 ccb-1 unc-80 casy-1 acr-15 tig-2 pde-4 hrg-7
